Set: dmp1
Species: Homo sapiens
Database: Harmonizome dataset GeneRIF Biological Term Annotations
Description: dentin matrix acidic phosphoprotein 1. Dentin matrix acidic phosphoprotein is an extracellular matrix protein and a member of the small integrin binding ligand N-linked glycoprotein family. This protein, which is critical for proper mineralization of bone and dentin, is present in diverse cells of bone and tooth tissues. The protein contains a large number of acidic domains, multiple phosphorylation sites, a functional arg-gly-asp cell attachment sequence, and a DNA binding domain. In undifferentiated osteoblasts it is primarily a nuclear protein that regulates the expression of osteoblast-specific genes. During osteoblast maturation the protein becomes phosphorylated and is exported to the extracellular matrix, where it orchestrates mineralized matrix formation. Mutations in the gene are known to cause autosomal recessive hypophosphatemia, a disease that manifests as rickets and osteomalacia. The gene structure is conserved in mammals. Two transcript variants encoding different isoforms have been described for this gene. [provided by RefSeq, Jul 2008] (NCBI Entrez Gene Database, 1758)
Set type: biological term
Association: gene-biological term associations from literature-supported statements describing functions of genes
Measurement: association by literature curation

Genes (17):
- CDKN2A (cyclin dependent kinase inhibitor 2A)
- DDIT3 (DNA damage inducible transcript 3)
- KDR (kinase insert domain receptor)
- WT1 (WT1 transcription factor)
- PHEX (phosphate regulating endopeptidase X-linked)
- FGF2 (fibroblast growth factor 2)
- FGF23 (fibroblast growth factor 23)
- ERBB2 (erb-b2 receptor tyrosine kinase 2)
- RUNX2 (RUNX family transcription factor 2)
- CCND1 (cyclin D1)
- TP53 (tumor protein p53)
- MEPE (matrix extracellular phosphoglycoprotein)
- CDH5 (cadherin 5)
- HSPA5 (heat shock protein family A (Hsp70) member 5)
- DSPP (dentin sialophosphoprotein)
- DMP1 (dentin matrix acidic phosphoprotein 1)
- DMTF1 (cyclin D binding myb like transcription factor 1)
